Gene set: GTEx Ovary 20-29 vs 30-39
Species: Homo sapiens
Database: Harmonizome dataset GTEx Tissue-Specific Aging Signatures
Description: aging signature described by "GTEx [Tissue] [Background Age] vs [Sample Age]" (Genotype Tissue Expression)
Set type: tissue sample
Association: gene-tissue sample associations by differential expression of gene across tissue samples
Measurement: gene expression by RNA-seq

Increased expression (250):
SPATA18 PTPRB QPRT RAD23A PTMS RBM19 RAP1GDS1 RACGAP1 QRICH1 PSMD6-AS2 PTMAP2 PTMAP5 RAB9B RAI2 RAB1B PUF60 PTER PTEN PTPRC PTPRD PTPRE PTPRF PTPRG PTPRS PTPRT
PTPRU PTGFRN RAB42 RBBP5 RBBP7 RBBP8 RAB14 RAB13 PTGFR PTGER3 PTGER4 RAB20 PSME2P2 RAPGEFL1 RASSF1-AS1 PTCD2 RAB3IP PTK2 PSTK QRSL1 RASSF5 PSMC1P1 RAF1 RALGAPA1 RAB10
QKI QPCTL PZP PTAFR PSMC5 PSMC4 PSMC3 PSMC2 PSMC1 RAP2A RAP2C PTGES3L RASSF2 RAB30-DT RALGAPB RAG1 PTPDC1 RAD18 RBL1 RAB3C RAB3D RAB38 RAB30 RAB31 RAB32
RAB34 RAB37 PTH1R PTGES3P1 PYM1 RB1-DT RALGAPA1P1 RAB5IF PWWP3B RBIS RADX RARS1 PTPA RAMAC PUDP QTRT2 PYCR3 PUM3 RASD1 RASD2 RABEPK RABEP1 RABEP2 PTP4A3 RAB11FIP4
RAB11FIP5 RAB11FIP1 RAB11FIP2 RAB11A PTPRJ PTPRM PTPRN PTPRO RANBP6 RANBP2 A2M PTK2B PYROXD1 PXDC1 RAI14 PTS PSMC3IP PSMG3-AS1 PSME1 PSME3 PSME2 PSME4 RASAL2 RASAL3 PTPRA
RASSF8 PSMD6 PTRH2 RANBP3L RABAC1 RAB5C RASGRP4 RASGRP3 RASGRP2 RAC1P2 PVR PTGES2-DT PSMG3 PSMG1 PTPN22 RARB RABIF RAB43P1 PSMD7 PSMD4 PSMD5 RAD51AP1 RAMP2-AS1 RAD51C RAD51D
PXMP4 RB1 QSOX2 PTGIR PTGIS QDPR RAN RBM20 RAB6B PSMB2 PSMB3 PSMB4 PSMB5 PSMB6 PSMB8 PSMB9 RAB3GAP1 RAB3GAP2 PTPN14 PTPN11 PTPN13 RAPGEF5 RAPGEF6 RAPGEF1 RBM23
RBM25 RBM24 RASL11A RASL11B PWP1 RASGRF2-AS1 RAB27A PSMD13 PSMD11 PSMD14 RAPGEF3 RAPGEF2 PTPN18 RASSF9 RANBP17 PSMD9 RAB7A RAB7B RARRES1 RARRES2 PXN RAP2C-AS1 PYGM PYGL PYGB
PUS7 RAB28 PSTPIP2 PSTPIP1 R3HCC1 PTGS1 PTGS2 RAPH1 RAC2 PSMF1 RAD50 RASA4CP RALY-AS1 RASIP1 RAVER2 RAMP2 RAMP3 RAMP1 PTPN6 PTPN7 QSOX1 PTPN3 RASGEF1B PTPRZ1 RABGAP1
PWWP2A RAP1A RAP1B RBFA RASAL2-AS1 PTPRD-AS1 RAD54L2 PSMD3 RAP1GAP2 PSPC1 RAPGEF4 PTPN1 PXN-AS1 RADIL PURB PUS3 PUS1 R3HCC1L RBM12B-AS1 RAB8A PSORS1C1 RASL12 PTGDS PTGDR PSMD1

Decreased expression (250):
PYCR1 RBM10 RBM11 RBM12 RASL10B PVT1 RAE1 QRICH2 PUS7L QTRT1 RAB9A PTOV1-AS1 PTOV1-AS2 PWAR1 RBM17 RBM15 RBM14 PYCR2 PTTG1 PVRIG RAET1G RBMXP4 PTPRVP PTOV1 RCOR1
RCOR3 RAD23B PTMA RELL2 RBM18 PWAR5 PWAR6 RBM5 RBM6 RBM7 REL RDH11 RABGAP1L PPP2R3A PPP2R3C RAB26 RAB25 RAB24 RAB23 RAB21 RBM4 RBMX RALGAPA2 RBPJ RCBTB2
RAB1A RAB17 RAB12 RAB18 RASA4B RCHY1 RAP2B RABL2B RABL2A RCCD1 RAB3A RAB2B RALGDS PTGES3P2 RBPMS RBMS2 RBMS3 RBMS1 PTRHD1 PTN RBM48 RBM45 RBM42 RBM4B RECQL4
RECQL5 PTPRN2 PYROXD2 RBFADN RAB36 PTGR3 RACK1 RCC1L PTGES3P3 RCAN1 RASSF8-AS1 PUS10 RAD17 RBL2 RDH5 PPP2R2D RANGRF RAB3B RANP4 RARS2 RC3H1 PTPRH PTPRK PUSL1 PXDNL
PPP2R5B PPP2R5D RALGPS1 RALGPS2 RAB43 RBBP4 RBBP9 RAB4A RC3H2 RAB11B RDX RAB11B-AS1 RASA4DP RANBP3 RANBP1 RANBP9 RARA-AS1 RB1CC1 RBMX2 PTP4A2 PTP4A1 RAB11FIP3 RBM22P2 RAB15 RAB4B
REC8 RARA RBCK1 PTRH1 RAB29 RAB5B RAB5A RASGRP1 RANGAP1 RBAK PTGR2 PTGR1 RELA RELN RCOR2 RAB22A PXMP2 RECK PWWP2B RAB40A RAB40B RAB40C PTTG1IP RAP1GAP RBFOX1
RARG RBFOX3 RABGGTA RABGGTB RAD51B PTPN21 PTPN20 RASA3 RASA2 RASA1 RASA4 REG1A PPP3CB PPP3CA RAB33B RAB33A RALBP1 PTPMT1 PTPN12 RAD9A RAB6A QPCT RAB27B PTPN23 RAD54B
RCE1 RAD51-AS1 RBM22 RAB28P5 PTHLH RABGEF1 PYGO2 PYGO1 PWP2 QRFP PXYLP1 RAD9B PYCARD RAB2A RASGRF2 RASGRF1 RCN2 RDH10-AS1 R3HDM2 R3HDM1 R3HDM4 RDH13 RDH10 RDH16 PXK
RBM15B RANBP10 RBFOX2 RAVER1 RBM39 A1BG RBMS3-AS3 PTK6 PTK7 RASSF6 RASSF7 RASSF1 RAC1 RAC3 RAD51 RAD52 RBPMS2 RBM38 PXDN PTPRG-AS1 PUM1 PUM2 RAB11FIP1P1 PURG PURA
QSER1 RAD21 RAB8B RAB3IL1 RABL3 RABL6 RAB39B RASGEF1A RBKS REEP2 REEP4 RBM8A RALA RALB RALY RBM12B PTPN4 PTPN5 PTPN2 PTPN9 RASEF RCC2 RCC1 REEP6 PWRN1
